Phenotype: abnormal facial skin morphology
Species: Mus musculus
Database: Mouse Genome Informatics, Mammalian Phenotype annotations of single-gene genotypes
Description: any anomaly in a zone of skin that is part of the face
Identifier: MP:0030531
Synonyms: abnormal face skin morphology
Parent terms: is a abnormal facial morphology; is a abnormal head skin morphology
Child terms with annotated genes: abnormal snout skin morphology (5); abnormal forehead skin morphology (1)

Genes whose perturbation gives this phenotype (2):
- Plau (plasminogen activator, urokinase): Plau<tm1Mlg>/Plau<tm1Mlg> PMID:8133887
- Clps (colipase, pancreatic): Clps<tm1Lowe>/Clps<tm1Lowe> PMID:11751900

Further genes annotated to more specific terms (6):
- Abcc6 (ATP-binding cassette, sub-family C member 6)
- Snai2 (snail family zinc finger 2)
- Enpp1 (ectonucleotide pyrophosphatase/phosphodiesterase 1)
- Dsc1 (desmocollin 1)
- Nt5e (5' nucleotidase, ecto)
- Dsg3 (desmoglein 3)
